Organism: Homo sapiens
Source: Enrichr library Cancer Cell Line Encyclopedia
Set type: genes highly expressed in a cancer cell line relative to other lines
Resource: https://portals.broadinstitute.org/ccle/home

Genes (69):
RNF17 KRT76 HSPA5 LOC727924 MGC13053 FAM194C FAM9C LOC100507033 ARC CCRL2 LOC442028 ANXA2P3 PDIA4 OR4N4 CYP11A1 PDIA3 DSCR4 GALNT9 MAGEA10 C5orf58 PAEP KRT71 MINAR1 LIFR KRABD1
PLCZ1 LOC100506526 SYCE1 CDH15 ZNF280A OPN4 TMEM50B PICSAR RNF10 LOC100507579 TEX11 CTAG2 FMR1NB COQ5 OR51I2 NXF5 HSD3B1 MAGEB2 FGFR1OP2 LYPD6 ZFP57 ECSCR BDNF-AS MANF TUBA3C
LOC387895 HSD11B1 SSX1 ALG10 COX7B2 LAT NOS3 INSYN1 CACNA2D4 PASD1 CCDC62 LOC201651 WNK4 LOC100049716 POP5 CALHM3 TMTC1 GLB1L3 LOC441601

Gene list: SH10TC STOMACH
